Disease: severe COVID-19
Species: Xenopus tropicalis
Database: Alliance of Genome Resources disease annotations
Description: A COVID-19 that is characterized by any of (1) Oxygen saturation < 90% on room air, (2) Respiratory rate > 30 breaths/min in adults and children > 5 years old, ≥ 60 breaths/min in children < 2 months old, ≥ 50 in children 2–11 months old, and ≥ 40 in children 1–5 years old, or (3) signs of severe respiratory distress (accessory muscle use, inability to complete full sentences, and, in children, very severe chest wall indrawing, grunting, central cyanosis, or presence of any other general danger signs.
Identifier: DOID:0081013
Synonyms: severe COVID19; severe SARS-CoV-2 infection
Parent terms: is a COVID-19
Evidence codes: IEA electronic annotation

Associated genes (11):
- hbg2 (hemoglobin subunit gamma 2): implicated via orthology, IEA based on HBB (Hsa)
- XB5745823 (uncharacterized XB5745823): implicated via orthology, IEA based on HBB (Hsa)
- hbe1.2 (hemoglobin subunit epsilon gene 2): implicated via orthology, IEA based on HBB (Hsa)
- tlr7 (toll like receptor 7): marker via orthology, IEA based on TLR7 (Hsa)
- tlr3 (toll like receptor 3): implicated via orthology, IEA based on TLR3 (Hsa)
- gc (group-specific component (vitamin D binding protein)): implicated via orthology, IEA based on GC (Hsa)
- tlr8 (toll like receptor 8): marker via orthology, IEA based on TLR8 (Hsa) | implicated via orthology, IEA based on TLR8 (Hsa)
- hbe1 (hemoglobin subunit epsilon 1): implicated via orthology, IEA based on HBB (Hsa)
- LOC100495962 (toll-like receptor 8): implicated via orthology, IEA based on TLR8 (Hsa) | marker via orthology, IEA based on TLR8 (Hsa)
- LOC101735171 (hemoglobin subunit beta-2): implicated via orthology, IEA based on HBB (Hsa)
- vdr (vitamin D receptor): implicated via orthology, IEA based on VDR (Hsa)
